ABCA6 (Homo sapiens): relations recorded in curated interaction databases

ABCA6 interacts with ABCA10 (BioGRID) [PMID 33961781]; ABCA2 (BioGRID) [PMID 33961781]; ABCA8 (BioGRID) [PMID 33961781]; ANKLE2 (BioGRID) [PMID 33961781]; APOA1 (IntAct/BioGRID) [PMID 15174051]; CISD3 (BioGRID) [PMID 33961781]; DNAJC30 (BioGRID) [PMID 33961781]; FADS1 (BioGRID) [PMID 33961781]; HNF4A (BIND) [PMID 14988562]; STX6 (BioGRID) [PMID 33961781].